# polycystin complex

Organism: Canis lupus familiaris
Source: Gene Ontology annotations
Aspect: cellular component
Evidence codes: IEA electronic annotation

A stable heterodimeric complex composed of polycystin-1 and polycystin-2.

Genes annotated directly (1):
- PKD2 (polycystin 2, transient receptor potential cation channel): part of, IEA

Identifier: GO:0002133
Parent terms: is a protein-containing complex
